GO term: monosaccharide binding
Species: Dictyostelium discoideum
Database: Gene Ontology annotations
Description: Binding to a monosaccharide. Monosaccharides are the simplest carbohydrates; they are polyhydroxy aldehydes H[CH(OH)]nC(=O)H or polyhydroxy ketones H[CHOH]nC(=O)[CHOH]mH with three or more carbon atoms. They form the constitutional repeating units of oligo- and polysaccharides.
Identifier: GO:0048029
Parent terms: is a carbohydrate binding; is a small molecule binding
Child terms with annotated genes: D-glucose binding (1); D-mannose binding (2); L-ascorbic acid binding (7)
Aspect: molecular function
Evidence codes: IBA biological aspect of ancestor

Genes annotated directly (1):
- gpi (glucose-6-phosphate isomerase): enables, IBA

Further genes annotated to more specific terms (10):
comA DDB_G0270778 DDB_G0271968 DDB_G0275385 DDB_G0281523 DDB_G0281783 DDB_G0284409 DDB_G0285501 DDB_G0287671 phyA
